GO term: positive regulation of CD8-positive, alpha-beta T cell activation
Species: Homo sapiens
Database: Gene Ontology annotations
Description: Any process that activates or increases the frequency, rate or extent of CD8-positive, alpha-beta T cell activation.
Identifier: GO:2001187
Parent terms: is a positive regulation of alpha-beta T cell activation; is a regulation of CD8-positive, alpha-beta T cell activation
Regulates: positively regulates CD8-positive, alpha-beta T cell activation
Child terms with annotated genes: positive regulation of CD8-positive, alpha-beta T cell differentiation (5); positive regulation of CD8-positive, alpha-beta T cell proliferation (3)
Aspect: biological process
Evidence codes: IDA direct assay

Genes annotated directly (2):
- HLA-A (major histocompatibility complex, class I, A): involved in, IDA PMID:24643698
- HLA-E (major histocompatibility complex, class I, E): involved in, IDA PMID:28676677

Further genes annotated to more specific terms (6):
- CBFB (core-binding factor subunit beta)
- LILRB4 (leukocyte immunoglobulin like receptor B4)
- NCKAP1L (NCK associated protein 1 like)
- RUNX1 (RUNX family transcription factor 1)
- RUNX3 (RUNX family transcription factor 3)
- XCL1 (X-C motif chemokine ligand 1)
